Organism: Macaca mulatta
Source: Gene Ontology annotations
Aspect: biological process
Evidence codes: IEA electronic annotation

Genes annotated directly (1):
- CITED2 (Cbp/p300 interacting transactivator with Glu/Asp rich carboxy-terminal domain 2): involved in, IEA

Further genes annotated to more specific terms (5):
- BMP4 (bone morphogenetic protein 4)
- MESP1 (mesoderm posterior bHLH transcription factor 1)
- GATA5 (GATA binding protein 5)
- BMP2 (bone morphogenetic protein 2)
- SULF1 (sulfatase 1)

GO term: regulation of animal organ formation
Any process that modulates the rate, frequency or extent of animal organ formation. Organ formation is the process pertaining to the initial formation of an organ from unspecified parts. The process begins with the specific processes that contribute to the appearance of the discrete structure, such as inductive events, and ends when the structural rudiment of the organ is recognizable, such as a condensation of mesenchymal cells into the organ rudiment.
Identifier: GO:0003156
Parent terms: is a regulation of animal organ morphogenesis
Regulates: regulates animal organ formation
Child terms with annotated genes: organ induction (4); regulation of prostatic bud formation (1)
